Organism: Mus musculus
Source: Alliance of Genome Resources curated wild-type expression
Aspect: anatomical structure

Genes expressed here (1):
- Axl (AXL receptor tyrosine kinase): (TS28, knock-in reporter)

Structure: parathyroid gland capsule
Identifier: EMAPA:35663
Parent terms: part of parathyroid gland
